# commisure growth variant

Organism: Caenorhabditis elegans
Source: WormBase phenotype annotations

Animals exhibit variations in the extension of the part of the axon that forms a bridge between body regions, compared to control animals.

Genes whose perturbation gives this phenotype (17):
- cdk-8 (Cyclin-dependent kinase 8): (RNAi) WBPaper00042082
- cic-1 (Cyclin-C): (RNAi) WBPaper00042082
- dpy-22 (Mediator of RNA polymerase II transcription subunit 12): (RNAi) WBPaper00042082
- let-49 (Mediator of RNA polymerase II transcription subunit 7): (RNAi) WBPaper00042082
- mab-9 (T-box protein 12): (allele) WBPaper00031616
- mdt-10 (Mediator of RNA polymerase II transcription subunit 10): (RNAi) WBPaper00042082
- mdt-15 (Mediator of RNA polymerase II transcription subunit 15): (RNAi) WBPaper00042082
- mdt-18 (Mediator of RNA polymerase II transcription subunit 18): (RNAi) WBPaper00042082
- mdt-8 (Mediator of RNA polymerase II transcription subunit 8): (RNAi) WBPaper00042082
- sdn-1 (Syndecan;putative syndecan): (allele) WBPaper00026825
- sur-2 (Mediator of RNA polymerase II transcription subunit 23): (RNAi) WBPaper00042082
- tba-1 (Tubulin alpha chain): (allele) WBPaper00036056
- tbb-1 (Tubulin beta chain): (allele) WBPaper00036056
- unc-130 (Forkhead box protein unc-130): (allele) WB:WBVar00145237
- unc-40 (Netrin receptor unc-40): (allele) WB:WBVar00143078
- Y62F5A.11 (ncRNA): (RNAi) WBPaper00042082
- Y62F5A.12 (Reverse transcriptase domain-containing protein): (RNAi) WBPaper00042082

Identifier: WBPhenotype:0001672
Parent terms: is a axon outgrowth variant
